Compound: PD132874
Species: Homo sapiens
Database: Probes & Drugs

Targets (13):
- LEF: biochemical pActivity 4.9
- CYP1A2 (cytochrome P450 family 1 subfamily A member 2): biochemical pActivity 4.5
- TDP1 (tyrosyl-DNA phosphodiesterase 1): biochemical pActivity 7.35
- TSHR (thyroid stimulating hormone receptor): biochemical pActivity 4.4
- TP53 (tumor protein p53): biochemical pActivity 4.45
- KMT2A (lysine methyltransferase 2A): biochemical pActivity 4.45
- CYP3A4 (cytochrome P450 family 3 subfamily A member 4): biochemical pActivity 4.8
- HPGD (15-hydroxyprostaglandin dehydrogenase): biochemical pActivity 5.35
- MEN1 (menin 1): biochemical pActivity 4.45
- HSD17B10 (hydroxysteroid 17-beta dehydrogenase 10): biochemical pActivity 5.1
- MAPT (microtubule associated protein tau): biochemical pActivity 4.4
- ALOX15 (arachidonate 15-lipoxygenase): biochemical pActivity 4.8
- ALDH1A1 (aldehyde dehydrogenase 1 family member A1): biochemical pActivity 4.55
